Organism: Homo sapiens
Source: miEAA, NPInter mature

microRNAs (16):
hsa-miR-503-3p, hsa-miR-378a-5p, hsa-miR-195-3p, hsa-miR-15b-5p, hsa-miR-301a-3p, hsa-miR-454-3p, hsa-miR-16-1-3p, hsa-miR-422a, hsa-miR-378c, hsa-miR-301b-3p, hsa-miR-497-3p, hsa-miR-130a-3p, hsa-miR-424-5p, hsa-miR-4295, hsa-miR-130b-3p, hsa-miR-3666

microRNA set: RN7SL800P
